# NORHARMANE

Organism: Homo sapiens
Source: Probes & Drugs

Targets (29):
- ALDH1A1 (aldehyde dehydrogenase 1 family member A1): biochemical pActivity 4.47
- AURKA (aurora kinase A): biochemical pActivity 4.8
- CHUK (component of inhibitor of nuclear factor kappa B kinase complex): cellular pActivity 4.82
- DYRK1A (dual specificity tyrosine phosphorylation regulated kinase 1A): biochemical pActivity 5.06
- GABRA1 (gamma-aminobutyric acid type A receptor subunit alpha1): biochemical pActivity 5.8
- GABRA2 (gamma-aminobutyric acid type A receptor subunit alpha2): biochemical pActivity 5.8
- GABRA3 (gamma-aminobutyric acid type A receptor subunit alpha3): biochemical pActivity 5.8
- GABRA4 (gamma-aminobutyric acid type A receptor subunit alpha4): biochemical pActivity 5.8
- GABRA5 (gamma-aminobutyric acid type A receptor subunit alpha5): biochemical pActivity 5.8
- GABRA6 (gamma-aminobutyric acid type A receptor subunit alpha6): biochemical pActivity 5.8
- GABRB1 (gamma-aminobutyric acid type A receptor subunit beta1): biochemical pActivity 5.8
- GABRB2 (gamma-aminobutyric acid type A receptor subunit beta2): biochemical pActivity 5.8
- GABRB3 (gamma-aminobutyric acid type A receptor subunit beta3): biochemical pActivity 5.8
- GABRD (gamma-aminobutyric acid type A receptor subunit delta): biochemical pActivity 5.8
- GABRE (gamma-aminobutyric acid type A receptor subunit epsilon): biochemical pActivity 5.8
- GABRG1 (gamma-aminobutyric acid type A receptor subunit gamma1): biochemical pActivity 5.8
- GABRG2 (gamma-aminobutyric acid type A receptor subunit gamma2): biochemical pActivity 5.8
- GABRG3 (gamma-aminobutyric acid type A receptor subunit gamma3): biochemical pActivity 5.8
- GABRP (gamma-aminobutyric acid type A receptor subunit pi): biochemical pActivity 5.8
- GABRQ (gamma-aminobutyric acid type A receptor subunit theta): biochemical pActivity 5.8
- HPGD (15-hydroxyprostaglandin dehydrogenase): biochemical pActivity 4.5
- IDO1 (indoleamine 2,3-dioxygenase 1): inhibitor; biochemical pActivity 5.48
- IKBKB (inhibitor of nuclear factor kappa B kinase subunit beta): biochemical pActivity 5.1
- KDM4E (lysine demethylase 4E): biochemical pActivity 4.53
- MAOA (monoamine oxidase A): biochemical pActivity 6.58
- MAOB (monoamine oxidase B): biochemical pActivity 5.94
- PIM1 (Pim-1 proto-oncogene, serine/threonine kinase): biochemical pActivity 5.2
- TDO2 (tryptophan 2,3-dioxygenase): biochemical pActivity 5.92
- TOP1 (DNA topoisomerase I): biochemical pActivity 4.51
